Gene set: rag1
Organism: Homo sapiens
Source: Harmonizome dataset GeneRIF Biological Term Annotations
Set type: biological term
Association: gene-biological term associations from literature-supported statements describing functions of genes
Measurement: association by literature curation
recombination activating gene 1. The protein encoded by this gene is involved in activation of immunoglobulin V-D-J recombination. The encoded protein is involved in recognition of the DNA substrate, but stable binding and cleavage activity also requires RAG2. Defects in this gene can be the cause of several diseases. [provided by RefSeq, Jul 2008] (NCBI Entrez Gene Database, 5896)

Genes (13):
RAG1 KPNA1 RAG2 FOXO1 TCF3 FOXP1 LIG4 MDC1 TRD BCL11A PRKAA1 RUNX1 HMGB1
